Organism: Xenopus tropicalis
Source: Gene Ontology annotations
Aspect: biological process
Evidence codes: ISS sequence or structural similarity

Genes annotated directly (2):
- alkbh5 (alkB homolog 5, RNA demethylase): acts upstream of or within, ISS
- nsun2 (NOP2/Sun RNA methyltransferase 2): acts upstream of or within, ISS

GO term: regulation of mRNA export from nucleus
Any process that modulates the frequency, rate or extent of the directed movement of mRNA from the nucleus to the cytoplasm.
Identifier: GO:0010793
Parent terms: is a regulation of RNA export from nucleus; is a regulation of ribonucleoprotein complex localization
Regulates: regulates mRNA export from nucleus
